Gene list: PMC2819730__F1
Species: Homo sapiens
Database: Harmonizome dataset PFOCR Pathway Figure Associations 2023
Description: Urine-based assays for the detection of bladder cancer (Pathway Figure Optical Character Recognition, )
Study: PMC2819730
Link: https://pfocr.wikipathways.org/figures/PMC2819730__F1.html
Set type: pathway

Genes (23):
GAB1, FKBP1A, LEPR, TGFBR1, ATF3, BMP7, SPHK1, GNB1, BMAL1, TFRC, CTNNA1, APOE, TLR2, F11R, ERBB2, HHIP, EVX1, AGT, LRP8, PIK3CG, FLT1, AMFR, CYP20A1
